MP_ABNORMAL_PETROSAL_GANGLION_MORPHOLOGY
Mus musculus, MSigDB 2026.2.Mm, Mammalian Phenotype Ontology

any structural anomaly of the larger, lower group of sensory neuron cell bodies associated with the glossopharyngeal nerve

Exact source: MP:0001084

Members (14):
Neurog2, Phox2a, Gfra1, Ntrk2, Erbb3, Chrd, Nrg1, Bdnf, Ntf5, Erbb2, Phox2b, Ntrk3, Eya1, Ntf3
